Organism: Homo sapiens
Source: DSigDB
Evidence: ChEMBL activity

Targets (1):
- ELANE (elastase, neutrophil expressed)

Compound: 157341-41-8
